Organism: Bos taurus
Source: Gene Ontology annotations
Aspect: cellular component
Evidence codes: IBA biological aspect of ancestor; IEA electronic annotation

Genes annotated directly: located in, IEA (18):
SEC23IP, SEC23B, SLC30A5, STX17, SREBF2, PEF1, SEC31A, SEC24C, SEC13, SCAP, SEC24D, SEC31B, SEC23A, SEC24A, SREBF1, PDCD6, SEC24B, VMA21

Genes annotated directly: is active in, IBA (5):
SEC16B, VTI1B, SEC16A, USO1, GOSR2

Further genes annotated to more specific terms (4):
- CIDEB (cell death inducing DFFA like effector b)
- SAR1A (secretion associated Ras related GTPase 1A)
- KLHL12 (kelch like family member 12)
- SAR1B (secretion associated Ras related GTPase 1B)

GO term: ER to Golgi transport vesicle membrane
The lipid bilayer surrounding a vesicle transporting substances from the endoplasmic reticulum to the Golgi.
Identifier: GO:0012507
Synonyms: COPII coated vesicle membrane; endoplasmic reticulum to Golgi transport vesicle membrane; endoplasmic reticulum-Golgi transport vesicle membrane; ER to Golgi constitutive secretory pathway transport vesicle membrane; ER-Golgi transport vesicle membrane
Parent terms: is a transport vesicle membrane; is a coated vesicle membrane; part of COPII-coated ER to Golgi transport vesicle
Child terms with annotated genes: COPII vesicle coat (13)
